O-acyl-L-carnitine transmembrane transporter activity
Gallus gallus, Gene Ontology annotations

Enables the transfer of O-acyl-L-carnitine from one side of a membrane to the other. O-acyl-L-carnitine is the condensation product of a carboxylic acid and carnitine and is the transport form for a fatty acid crossing the mitochondrial membrane.

Identifier: GO:0015227
Parent terms: is a quaternary ammonium group transmembrane transporter activity
Aspect: molecular function
Evidence codes: IBA biological aspect of ancestor; IEA electronic annotation

Genes annotated directly (2):
- SLC25A29 (solute carrier family 25 member 29): enables, IEA
- SLC25A20 (solute carrier family 25 member 20): enables, IBA
